# ZNF595 (zinc finger protein 595)

Organism: Homo sapiens
Source: ChEA3 tissue library, circulatory
Content: genes co-expressed with the factor in samples of this tissue

Co-expressed genes (300):
LINS1, GRM6, SPICE1, ZFP37, MEIOC, TMPRSS12, ZNF624, PDE6B, ZNF7, RP1-274L7.4, SPATA4, NDE1P2, ZNF573, RP11-820K3.2, CTD-3105H18.18, TPTE2P2, ZNF563, DNAAF6, PXMP4, PAAF1, RAD51C, ZKSCAN3, SPATA31C1, FDXACB1, MTPAP,
RP11-883G10.1, AC156455.2, POGLUT1, HPS4, INSL4, RBFOX3, ZNF669, CHRNA7, RAD9B, AGBL1, C16orf82, PON1, ZNF766, TCERG1L, RPL23AP28, GBP6, RPL12P21, SEPTIN7P8, HYAL4, NEK5, GLRA3, STRC, USP9YP4, OR7A5, SLC18A1,
NUDT6, AC136289.1, RP11-29O13.1, TTC33, PACRGL, TADA1, DZANK1, RP11-444E17.6, LRRC37A11P, RP11-864G5.1, KCP, SEC14L6, RPL21P106, ZFR2, SLC12A3, GAPDHP39, TMEM209, TXNP4, CYP4F8, NDUFAF5, RP11-64D22.1, MMP13, CACNG2, C9orf85, RPL35P4,
SLC22A25, RP5-1000K24.2, RPL9P30, TRNT1, NELL1, TTC16, HTR3B, AMD1P4, AC096664.1, SMYD4, RPL21P110, HSD17B13, PTCD3, RPL12P37, RP11-169L17.3, DPY19L1P1, MTCO3P21, DYDC2, SYCP2L, RHOQP2, RPL36AP41, RXYLT1, LILRA2, AP4S1, XAGE5,
ZNF765, RP11-477G18.2, LCN12, LRRC74BNL, RPL9P3, SYF2P2, GPATCH2, ZNF649, AP000866.1, CROCCP3, HDAC1P2, RP11-220D10.1, GPALPP1, FAM161A, PTPN2P1, LRRC37A5P, ZNF836, C9orf43, C12orf76, TMEM213, RP11-467I20.3, ZNF101, UBE2Q2P1, GNG5B, FAM153CP,
ATP8A2P3, ZNF876P, RFFL, EPS15P1, EIF1P7, WSCD2, TXNP5, DRC8, DUSP19, RP11-77H9.1, RP11-665C16.1, RP11-384C12.1, RP11-448N11.2, ZNF365, MISO1, HYPK, TRMT10B, POU5F1P5, SLC19A4P, PRSS55, CDKAL1, VSX1, SETD4, CALM2P3, CEP57L1,
RPL23AP61, AGGF1P8, NUBPL, RP11-546B8.5, RP3-406A7.3, AC004980.9, NT5DC3, RP11-43D4.2, C17orf75, GPX6, ATP1A4, NR1I3, KCNA7, RPS3AP32, INAVA, CTD-2017C7.3, AC104651.2, ZNF85, ZNF530, RHD, ZNF835, PPIAP19, RP11-744K17.8, AC108039.1, SFXN2,
TRAPPC2, SEC14L5, TMPRSS15, RPS3AP39, RPL30P4, GGNBP1, CYP20A1, RP11-1396O13.2, CTD-3145H4.1, SRP72P2, RPL23AP15, RPL13AP17, BPHL, RPL7P45, ZP2, RP11-56B16.2, RP11-407P15.1, SUCLG2P4, AC105402.2, ZNF571, SCG3, ZNF564, ATP5MGP3, RAB2B, RP11-586D19.1,
ZNF665, C4orf50, GEMIN2, CYP2E1, ZNF969P, ST13P12, SDAD1P2, NANOGNB, CTD-2666L21.1, DUTP1, RPL21P71, CTD-2561J22.2, NANOG, RPSAP5, TPM3P4, PARGP1, AP1B1P1, AL354828.1, ZNF812P, CTC-454I21.3, QTMAN, SYT10, PSMG4, NUP35, TMEM116,
RPL26P37, FAM227B, GTF2F2P1, CFAP97D1, TPT1P14, RPS3P7, TBC1D27P, RP11-318A15.7, ATP6V0E1P2, RPL23AP52, MED15P7, RPL23AP85, CDH17, ZNF430, GREB1, DNAH9, AMY2B, PKD1L3, TSTD2, ZNF667, PSMD8P1, TFAP4, RP11-697N18.2, RPL7P56, CLCN3P1,
RPS7P15, RP11-144O23.8, STAG3L3, RP3-455H14.1, RP11-77G22.2, RP3-522P13.1, ZNF557, RP11-213G2.5, PCDHA10, EEF1B2P7, APOBEC3A, CLDN22, MCF2L2, FDPSP3, SEPTIN7P1, ZBP1, SPCS2P3, RPL27AP5, MCM9, TMEM45B, AKAP17BP, GLIPR1L1, MDGA2, RP11-456J20.1, HMGB1P42,
OR4F17, TUBAP4, RBISP1, CTC-523E23.10, SLC25A5P8, GLULP6, RP11-359P18.1, RP11-1166P10.6, AC011998.2, KRT18P7, IGHV3-16, RP11-321L2.3, NLRP13, ARL2BPP6, SEPTIN14P24, OR5AZ1P, DSG4, RP11-486M3.2, SLC25A5P4, RP11-812E19.5, RP11-552J9.9, COX6A1P3, RP11-170L3.7, OR11K2P, SEPTIN14P1
